Gene list: Mouse 103 Sst
Species: Mus musculus
Database: Enrichr library Allen Brain Atlas 10x scRNA 2021
Set type: marker genes of a cell type
Resource: https://portal.brain-map.org/

Up-regulated or higher (36):
- A330102I10Rik (RIKEN cDNA A330102I10 gene)
- Anapc13 (anaphase promoting complex subunit 13)
- Emc9 (ER membrane protein complex subunit 9)
- Mrpl12 (mitochondrial ribosomal protein L12)
- GM28285
- Dusp26 (dual specificity phosphatase 26)
- Gm17276 (predicted gene, 17276)
- Slc9a9 (solute carrier family 9 (sodium/hydrogen exchanger), member 9)
- Ndufa11 (NADH:ubiquinone oxidoreductase subunit A11)
- Sirt3 (sirtuin 3)
- Mdga2 (MAM domain containing glycosylphosphatidylinositol anchor 2)
- Spats2l (spermatogenesis associated, serine-rich 2-like)
- Gm40841 (predicted gene, 40841)
- Zfp622 (zinc finger protein 622)
- Uqcrb (ubiquinol-cytochrome c reductase binding protein)
- Csgalnact1 (chondroitin sulfate N-acetylgalactosaminyltransferase 1)
- Nrip1 (nuclear receptor interacting protein 1)
- Macroh2a1 (macroH2A.1 histone)
- Pja1 (praja ring finger ubiquitin ligase 1)
- Mrps21 (mitochondrial ribosomal protein S21)
- Nap1l3 (nucleosome assembly protein 1-like 3)
- Rpl23a (ribosomal protein L23A)
- Ctla4 (cytotoxic T-lymphocyte-associated protein 4)
- Dnajc27 (DnaJ heat shock protein family (Hsp40) member C27)
- Shroom2 (shroom family member 2)
- Ntaq1 (N-terminal glutamine amidase 1)
- Ndufb8 (NADH:ubiquinone oxidoreductase subunit B8)
- Hpf1 (histone PARylation factor 1)
- Mrpl42 (mitochondrial ribosomal protein L42)
- Spcs2 (signal peptidase complex subunit 2 homolog (S. cerevisiae))
- Lmo1 (LIM domain only 1)
- Nr1h2 (nuclear receptor subfamily 1, group H, member 2)
- Slc25a5 (solute carrier family 25 (mitochondrial carrier, adenine nucleotide translocator), member 5)
- Suds3 (suppressor of defective silencing 3 homolog (S. cerevisiae))
- Fkbp2 (FK506 binding protein 2)
- Slc1a4 (solute carrier family 1 (glutamate/neutral amino acid transporter), member 4)

Down-regulated or lower (45):
- Grin2a (glutamate receptor, ionotropic, NMDA2A (epsilon 1))
- Arhgap21 (Rho GTPase activating protein 21)
- Hecw1 (HECT, C2 and WW domain containing E3 ubiquitin protein ligase 1)
- Clstn2 (calsyntenin 2)
- Sipa1l1 (signal-induced proliferation-associated 1 like 1)
- Apba1 (amyloid beta precursor protein binding family A member 1)
- A830018L16Rik (RIKEN cDNA A830018L16 gene)
- Camk4 (calcium/calmodulin-dependent protein kinase IV)
- Cacnb2 (calcium channel, voltage-dependent, beta 2 subunit)
- Hivep3 (human immunodeficiency virus type I enhancer binding protein 3)
- Rasgrf1 (RAS protein-specific guanine nucleotide-releasing factor 1)
- Akt3 (Akt serine/threonine kinase 3)
- Cdkl5 (cyclin dependent kinase like 5)
- Dmd (dystrophin, muscular dystrophy)
- Kcnh7 (potassium voltage-gated channel, subfamily H (eag-related), member 7)
- Sbf2 (SET binding factor 2)
- Camk2a (calcium/calmodulin-dependent protein kinase II alpha)
- Lhx6 (LIM homeobox protein 6)
- Epha5 (Eph receptor A5)
- Ensa (endosulfine alpha)
- Pde4dip (phosphodiesterase 4D interacting protein (myomegalin))
- Snca (synuclein, alpha)
- Gap43 (growth associated protein 43)
- Nol4 (nucleolar protein 4)
- Bcl11a (BCL11 transcription factor A)
- Nlgn1 (neuroligin 1)
- Gpr158 (G protein-coupled receptor 158)
- Prkcg (protein kinase C, gamma)
- Tmeff2 (transmembrane protein with EGF-like and two follistatin-like domains 2)
- Ptprd (protein tyrosine phosphatase receptor type D)
- Sphkap (SPHK1 interactor, AKAP domain containing)
- Trim9 (tripartite motif-containing 9)
- Ppfia2 (protein tyrosine phosphatase, receptor type, f polypeptide (PTPRF), interacting protein (liprin), alpha 2)
- Cacna1e (calcium channel, voltage-dependent, R type, alpha 1E subunit)
- Nrcam (neuronal cell adhesion molecule)
- Pde1a (phosphodiesterase 1A, calmodulin-dependent)
- Kctd16 (potassium channel tetramerisation domain containing 16)
- Ctdspl2 (CTD small phosphatase like 2)
- Lgi1 (leucine-rich repeat LGI family, member 1)
- Mpped1 (metallophosphoesterase domain containing 1)
- Pcsk2 (proprotein convertase subtilisin/kexin type 2)
- Kcnip4 (Kv channel interacting protein 4)
- Shank2 (SH3 and multiple ankyrin repeat domains 2)
- Stxbp5l (syntaxin binding protein 5-like)
- Cnksr2 (connector enhancer of kinase suppressor of Ras 2)
